intracellular potassium ion homeostasis
Rattus norvegicus, Gene Ontology annotations

A homeostatic process involved in the maintenance of a steady state level of potassium ions within a cell.

Identifier: GO:0030007
Synonyms: cellular potassium ion homeostasis
Parent terms: is a intracellular monoatomic cation homeostasis; is a potassium ion homeostasis
Aspect: biological process
Evidence codes: IBA biological aspect of ancestor; IC inferred by curator; IEA electronic annotation; IMP mutant phenotype; ISO sequence orthology

Genes annotated directly (6):
- Slc12a2 (solute carrier family 12 member 2): acts upstream of or within, ISO
- Atp1b1 (ATPase Na+/K+ transporting subunit beta 1): involved in, IBA; IEA; ISO
- Kctd7 (potassium channel tetramerization domain containing 7): involved in, IEA; ISO
- Drd2 (dopamine receptor D2): involved in, IC PMID:2162345
- Atp1a2 (ATPase Na+/K+ transporting subunit alpha 2): involved in, IBA; IEA; ISO
- Camk2d (calcium/calmodulin-dependent protein kinase II delta): involved in, IMP PMID:11925434

Genes annotated directly: involved in, IBA; ISO (4):
Atp1a3, Atp1b3, Atp1a1, Atp1b2

Genes annotated directly: involved in, ISO (5):
Prkaca, Kcnj13, Fxyd2, Ywhae, Kcnma1

Genes annotated directly: involved in, IBA (4):
Atp12a, Atp1a4, Atp4a, Atp4b
